# severe congenital neutropenia 7

Organism: Xenopus laevis
Source: Alliance of Genome Resources disease annotations
Evidence codes: IEA electronic annotation

A severe congenital neutropenia characterized by onset of recurrent infections in infancy or early childhood, peripheral neutropenia but normal granulocyte maturation in the bone marrow that has material basis in homozygous or compound heterozygous mutation in the CSF3R gene on chromosome 1p34.3.

Associated genes (1):
- csf3r.L (colony stimulating factor 3 receptor L homeolog): implicated via orthology, IEA based on CSF3R (Hsa)

Identifier: DOID:0112129
Synonyms: autosomal recessive severe congenital neutropenia 7; autosomal recessive severe congenital neutropenia due to CSF3R deficiency; SCN7
Parent terms: is a severe congenital neutropenia; is a autosomal recessive disease
